PD232500
Homo sapiens, Probes & Drugs

Targets (5):
- ALDH1A1 (aldehyde dehydrogenase 1 family member A1): biochemical pActivity 4.4
- NPSR1 (neuropeptide S receptor 1): biochemical pActivity 4.6
- IMPA1 (inositol monophosphatase 1): biochemical pActivity 6.05
- KDM4E (lysine demethylase 4E): biochemical pActivity 4.4
- RXFP1 (relaxin family peptide receptor 1): biochemical pActivity 4.43
